# Norovirus Hu/Norwalk/10148/2009/VNM capsid protein VP1 (gene: VP1)

Organism: Homo sapiens
Source: Enrichr library Virus-Host PPI P-HIPSTer 2020
Set type: human proteins that interact, or are predicted to interact, with a virus or viral protein
Resource: http://phipster.org/

Genes (47):
- AP2A1 (adaptor related protein complex 2 subunit alpha 1)
- APP (amyloid beta precursor protein)
- ARHGEF4 (Rho guanine nucleotide exchange factor 4)
- ATM (ATM serine/threonine kinase)
- B2M (beta-2-microglobulin)
- BRCA1 (BRCA1 DNA repair associated)
- CD8A (CD8 subunit alpha)
- CDK2 (cyclin dependent kinase 2)
- CSNK2A1 (casein kinase 2 alpha 1)
- CTNNB1 (catenin beta 1)
- EGFR (epidermal growth factor receptor)
- ENO1 (enolase 1)
- EP300 (EP300 lysine acetyltransferase)
- ERBB2 (erb-b2 receptor tyrosine kinase 2)
- ERBB3 (erb-b2 receptor tyrosine kinase 3)
- EZR (ezrin)
- FN1 (fibronectin 1)
- FYN (FYN proto-oncogene, Src family tyrosine kinase)
- GRB2 (growth factor receptor bound protein 2)
- HLA-A (major histocompatibility complex, class I, A)
- HSPA5 (heat shock protein family A (Hsp70) member 5)
- ITGA4 (integrin subunit alpha 4)
- KIR3DS1 (killer cell immunoglobulin like receptor, three Ig domains and short cytoplasmic tail 1)
- LILRB1 (leukocyte immunoglobulin like receptor B1)
- LILRB2 (leukocyte immunoglobulin like receptor B2)
- MSN (moesin)
- NPM1 (nucleophosmin 1)
- SFN (stratifin)
- SQSTM1 (sequestosome 1)
- SRC (SRC proto-oncogene, non-receptor tyrosine kinase)
- STAT1 (signal transducer and activator of transcription 1)
- STAT3 (signal transducer and activator of transcription 3)
- SUMO1 (small ubiquitin like modifier 1)
- SUMO2 (small ubiquitin like modifier 2)
- TARS1 (threonyl-tRNA synthetase 1)
- TERF1 (telomeric repeat binding factor 1)
- TERF2 (telomeric repeat binding factor 2)
- TRIB3 (tribbles pseudokinase 3)
- UBC (ubiquitin C)
- UBD (ubiquitin like modifier D)
- VCAM1 (vascular cell adhesion molecule 1)
- YWHAB (tyrosine 3-monooxygenase/tryptophan 5-monooxygenase activation protein beta)
- YWHAE (tyrosine 3-monooxygenase/tryptophan 5-monooxygenase activation protein epsilon)
- YWHAG (tyrosine 3-monooxygenase/tryptophan 5-monooxygenase activation protein gamma)
- YWHAH (tyrosine 3-monooxygenase/tryptophan 5-monooxygenase activation protein eta)
- YWHAQ (tyrosine 3-monooxygenase/tryptophan 5-monooxygenase activation protein theta)
- YWHAZ (tyrosine 3-monooxygenase/tryptophan 5-monooxygenase activation protein zeta)
